microRNA set: cardiac muscle hypertrophy (GO:0003300)
Species: Rattus norvegicus
Database: miEAA, GO Annotations indirect mature

microRNAs (1):
- rno-miR-21-5p
